PMC7614775-EMS178742-supplement-Proteomics Table 2.pdf-214-ATM ATM
Homo sapiens, Enrichr library Rummagene kinases

Study: PMC7614775
Set type: gene sets mined from supplementary tables of open-access papers
Resource: https://rummagene.com/

Genes (49):
ACTR1A, ACTR1B, ANXA5, ARHGAP25, ARMC10, ATF2, ATRIP, BLTP3B, BRAF, CAP1, CCNH, CHD3, CORO1C, CXXC1, DENND6A, DNMT1, ERO1A, EXOSC1, FNDC3B, FRG1, FXR1, GABPB1, HDAC1, HSPD1, IMPA1,
IRAK4, MACF1, NDUFS6, NUP205, OLA1, PARN, PGP, PIK3R5, POLR1A, PPM1F, PTGR3, PTPN2, RAB7A, RHOG, RSRC2, SMCHD1, SRBD1, SRR, SYNE1, TARDBP, TRAPPC10, TTC33, XAB2, ZC3H7A
